Organism: Homo sapiens
Source: Enrichr library Rare Diseases AutoRIF Gene Lists
Set type: genes associated with a disease
Resource: https://amp.pharm.mssm.edu/geneshot/

Genes (107):
ABO, ACD, ACE, ADA, AFM, AFP, AGT, APCS, APOA1, APOB, APOC2, APOE, APP, ARNT, B2M, BACE1, BAD, BGN, BORA, C3, C5, CA2, CAD, CAPS, CAPS2,
CASP1, CASP3, CD14, CD68, CGN, CHST6, CLU, COIL, CRP, CST3, CTNS, EGFR, EMB, EPCAM, EPO, FAP, FAS, FGA, FURIN, GAL, GAN, GFAP, GLS, GSN, GSS,
HP, HSF1, HSPB2, IAPP, ICAM1, IDE, IL1RN, IL31, IL31RA, IL6, ITCH, ITM2B, KIT, LCAT, LDLR, LEP, LIF, MAL, MAPT, MEFV, MICA, MVK, NLRP3, NODAL, OSMR,
PGD, PGP, POLE, POMC, PRKN, PRNP, PSEN1, RAN, RBP4, RELA, REN, RET, RHO, RIDA, SAA1, SAA2, SAG, SCT, SFN, TACSTD2, TG, TGFB1, TGFBI, TLE5, TLR2,
TNF, TNFRSF1A, TNN, TRPM2, TTPA, TTR, TYR

Gene set: Hereditary amyloidosis
